GO term: regulation of neuronal action potential
Species: Macaca mulatta
Database: Gene Ontology annotations
Description: Any process that modulates the frequency, rate or extent of action potential creation, propagation or termination in a neuron. This typically occurs via modulation of the activity or expression of voltage-gated ion channels.
Identifier: GO:0098908
Parent terms: is a regulation of transmission of nerve impulse; is a regulation of action potential
Regulates: regulates neuronal action potential
Child terms with annotated genes: negative regulation of neuronal action potential (1); positive regulation of neuronal action potential (1)
Aspect: biological process
Evidence codes: IBA biological aspect of ancestor; IEA electronic annotation

Genes annotated directly (1):
- UNC80 (unc-80 homolog, NALCN channel complex subunit): involved in, IBA

Genes annotated directly: involved in, IEA (4):
NALF1, NALCN, FGF12, FMR1

Further genes annotated to more specific terms (2):
GBA1, NPY2R
